T98G
Homo sapiens, Enrichr library DepMap WG CRISPR Screens Sanger CellLines 2019

Set type: genes whose CRISPR knockout reduces the fitness of a cancer cell line
Resource: https://depmap.org/

Genes (340):
ABHD13, ACIN1, ACTB, ACTR1A, ACTR3, AGTR2, AIRIM, ALG10B, ALG13, API5, ARHGAP11B, ARHGEF33, ARID4B, ARL1, ARPC3, ASNS, ATL2, ATP5MJ, ATP5PO, AZGP1, BAP1, BARD1, BAZ1B, BNIP3, BORA,
BRD1, BTAF1, C19orf53, C3orf38, CAPRIN1, CAPZA2, CASP3, CCDC152, CCL7, CCNB1, CDADC1, CDAN1, CDIN1, CDIPT, CDK2, CEP104, CEP192, CEP55, CHD9, CKS2, CMC1, CMTR1, CNOT1, CNTNAP3B, COMMD3,
COPS3, COX19, COX20, COXFA4, CPXCR1, CRIPTO, CRLS1, CSTA, CSTF1, CYP3A43, DAP, DAZL, DCPH1, DCTN4, DDX3X, DDX50, DDX51, DEFB103A, DEFB129, DHPS, DICER1, DNAAF10, DNAJC9, DNLZ, DNM1L,
DOHH, DPF2, DRG1, DROSHA, DSCC1, EAPP, ELP2, ERVV-1, ERVV-2, EXOC5, FAAP20, FAM133A, FAM133B, FAM91A1, FBXO9, FEN1, FERMT2, FERRY3, FGFR1, FMC1-LUC7L2, FNTB, FOXF1, GABARAP, GABPB1, GAR1,
GET1, GET3, GET4, GFER, GFPT1, GLRX5, GMNN, GOLT1B, GOT2, GPHRB, GTF3C3, GTF3C5, GTSE1, GYPE, H2AC12, H2AC18, H2BC5, H3C8, HEPN1, HSBP1, HSCB, HSPD1, HSPE1-MOB4, HUS1, IDH3A,
IFNA4, IFNA5, IMMT, ING3, INPP5K, IQCB1, ISCA2, ITGAV, ITGB5, KANSL1, KIF14, KLF16, KRT86, KRTAP4-8, KRTAP5-3, KRTAP5-7, KRTAP5-8, KRTAP9-2, KRTCAP2, LAGE3, LARP1B, LILRA6, LIMS1, LLPH, LPGAT1,
LRRC28, LUC7L2, MAGEA2, MAP2K4, MAPRE1, MARS2, MAST2, MBTPS1, ME1, MED8, MIPOL1, MIS18A, MIS18BP1, MKRN1, MLST8, MMS19, MOB3B, MOB4, MOCS3, MPHOSPH8, MPPE1, MRPL10, MRPL11, MRPL18, MRPL23,
MRPL39, MRPL41, MRPL42, MRPL45, MRPL48, MRPS5, MSANTD4, MTERF3, MTIF2, MYH9, NACA, NAE1, NARS2, NBAS, NCKAP1, NCOA6, NDC1, NDE1, NDOR1, NDUFAB1, NDUFC2, NELFA, NFE2L2, NHLRC2, NHLRC3,
NOC3L, NOC4L, NOLC1, NOMO1, NOP9, NSMCE2, NSMCE3, NUP35, NUTM2F, ODR4, OGDH, OIP5, ORC5, PA2G4, PAPOLA, PCMTD2, PELO, PFDN4, PFDN5, PGBD3, PGK1, PIK3CB, PINX1, PITRM1, PLA2G7,
PLEKHA3, POLR1D, POLR1E, POT1, PPP2CA, PRKRIP1, PSG11, PSG2, PTK2, PTMA, PTPA, RAB18, RAB1A, RAB7A, RAD9A, RAD9B, RALBP1, RANBP2, RAP1A, RBM7, RFC1, RGPD1, RGS13, RNF24, RNF4,
RPL36AL, RPN1, RPP25L, RPS19BP1, RSAD1, RSPH9, RSRC2, RTCB, RTEL1, SAR1A, SCAP, SCG5, SEL1L, SHLD2, SKP2, SLC4A7, SLFN12L, SLIRP, SLITRK2, SMS, SNTA1, SPINK14, SRF, SRP72, ST3GAL6,
STX8, SUCLA2, SUGT1, SURF6, SYVN1, TACC3, TAF1D, TAF2, TAF8, TCEAL9, TELO2, TEX19, TFB2M, THG1L, THOC6, TIMM23, TIMM29, TIPARP, TM9SF3, TMEM242, TRAPPC13, TRIM37, TRIM49, TRPM7, TSEN54,
TSLIG3B, TTF1, TUBG2, TYMS, UBA5, UBE2N, UFC1, UFL1, UFM1, UGT1A5, UGT3A2, UPF3B, UQCRC2, UQCRH, UQCRQ, URM1, UROD, USP46, USP7, UTP23, VCL, VGLL3, VNN2, VPS50, WDR46,
WNK1, WNT6, XPO5, YWHAE, YY1, ZBTB41, ZFP36L1, ZNF285, ZNF431, ZNF443, ZNF501, ZNF613, ZNF705G, ZNF730, ZWILCH
